# cardiac muscle cell development

Organism: Homo sapiens
Source: Gene Ontology annotations
Aspect: biological process
Evidence codes: IBA biological aspect of ancestor; IEA electronic annotation; IMP mutant phenotype; ISS sequence or structural similarity

The process whose specific outcome is the progression of a cardiac muscle cell over time, from its formation to the mature state.

Genes annotated directly (11):
- TTN (titin): involved in, IMP PMID:9817758
- PLEC (plectin): involved in, IEA
- PRICKLE1 (prickle planar cell polarity protein 1): involved in, IEA
- TCAP (titin-cap): involved in, IMP PMID:9817758
- ALPK2 (alpha kinase 2): involved in, IMP PMID:29888752; IEA
- ACTN2 (actinin alpha 2): involved in, IEA
- ALPK3 (alpha kinase 3): involved in, IBA
- LRRC10 (leucine rich repeat containing 10): involved in, IBA
- NKX2-5 (NK2 homeobox 5): involved in, ISS; IEA
- ASB2 (ankyrin repeat and SOCS box containing 2): involved in, ISS; IEA
- MYH11 (myosin heavy chain 11): involved in, IMP PMID:16444274

Genes annotated directly: involved in, ISS (4):
- CXADR (CXADR cell adhesion molecule)
- MYH6 (myosin heavy chain 6)
- SLC8A1 (solute carrier family 8 member A1)
- VEGFA (vascular endothelial growth factor A)

Further genes annotated to more specific terms (35):
- ADPRHL1 (ADP-ribosylhydrolase like 1)
- GATA4 (GATA binding protein 4)
- MAML1 (mastermind like transcriptional coactivator 1)
- BMP10 (bone morphogenetic protein 10)
- FHOD3 (formin homology 2 domain containing 3)
- CSRP3 (cysteine and glycine rich protein 3)
- PROX1 (prospero homeobox 1)
- PDGFRA (platelet derived growth factor receptor alpha)
- NEBL (nebulette)
- OBSL1 (obscurin like cytoskeletal adaptor 1)
- HEY2 (hes related family bHLH transcription factor with YRPW motif 2)
- TBX18 (T-box transcription factor 18)
- NPPA (natriuretic peptide A)
- FHL2 (four and a half LIM domains 2)
- CCNB1 (cyclin B1)
- MIR195 (microRNA 195)
- MYLK3 (myosin light chain kinase 3)
- MEIS1 (Meis homeobox 1)
- NRAP (nebulin related anchoring protein)
- SORBS2 (sorbin and SH3 domain containing 2)
- BMPR1A (bone morphogenetic protein receptor type 1A)
- ISL1 (ISL LIM homeobox 1)
- TBX5 (T-box transcription factor 5)
- NEB (nebulin)
- SHOX2 (SHOX homeobox 2)
- PDLIM5 (PDZ and LIM domain 5)
- PDGFRB (platelet derived growth factor receptor beta)
- ACTC1 (actin alpha cardiac muscle 1)
- TBX3 (T-box transcription factor 3)
- NKX2-6 (NK2 homeobox 6)
- MIR199A1 (microRNA 199a-1)
- CDK1 (cyclin dependent kinase 1)
- MIR23A (microRNA 23a)
- MIR24-1 (microRNA 24-1)
- MYL2 (myosin light chain 2)

Identifier: GO:0055013
Synonyms: cardiac muscle fiber development; cardiac muscle fibre development; cardiomyocyte cell development; heart muscle cell development
Parent terms: is a striated muscle cell development; is a cardiac cell development; part of cardiac muscle cell differentiation
Child terms with annotated genes: cardiac myofibril assembly (15); atrial cardiac muscle cell development (3); ventricular cardiac muscle cell development (8); cardiac pacemaker cell development (7); cell growth involved in cardiac muscle cell development (9)
